dAMP biosynthetic process
Homo sapiens, Gene Ontology annotations

The chemical reactions and pathways resulting in the formation of dAMP, deoxyadenosine monophosphate (2'-deoxyadenosine 5'-phosphate).

Identifier: GO:0006170
Synonyms: dAMP anabolism; dAMP biosynthesis; dAMP formation; dAMP synthesis
Parent terms: is a purine deoxyribonucleotide biosynthetic process; is a purine deoxyribonucleoside monophosphate biosynthetic process; is a dAMP metabolic process
Child terms with annotated genes: dAMP salvage (1)
Aspect: biological process
Evidence codes: IEA electronic annotation

Genes annotated directly (3):
- ADK (adenosine kinase): involved in, IEA
- TK2 (thymidine kinase 2): involved in, IEA
- DCK (deoxycytidine kinase): involved in, IEA

Further genes annotated to more specific terms (1):
- DGUOK (deoxyguanosine kinase)
